Organism: Xenopus tropicalis
Source: Gene Ontology annotations
Aspect: molecular function
Evidence codes: IBA biological aspect of ancestor

Genes annotated directly (1):
- nudt4 (nudix hydrolase 4): enables, IBA

GO term: endopolyphosphatase activity
Catalysis of the reaction: polyphosphate + n H2O = (n+1) oligophosphate. The product contains 4 or 5 phosphate residues.
Identifier: GO:0000298
Parent terms: is a pyrophosphatase activity
